PMC3157296__F8
Homo sapiens, Harmonizome dataset PFOCR Pathway Figure Associations 2024

Cell Autonomous Role of PTEN in Regulating Castration-Resistant Prostate Cancer Growth (Pathway Figure Optical Character Recognition, )

Study: PMC3157296
Link: https://pfocr.wikipathways.org/figures/PMC3157296__F8.html
Set type: pathway
Association: protein-pathway associations extracted from figures in published literature
Measurement: association by literature curation

Genes (7):
FKBP5 EGR1 EZH2 JUN PTEN MTOR AR
